chromosome localization
Danio rerio, Gene Ontology annotations

Any process in which a chromosome is transported to, or maintained in, a specific location.

Identifier: GO:0050000
Synonyms: chromosome localisation; establishment and maintenance of chromosome localization; establishment and maintenance of chromosome position
Parent terms: is a organelle localization
Child terms with annotated genes: telomere localization (3); metaphase chromosome alignment (23); chromosome localization to nuclear envelope involved in homologous chromosome segregation (2); chromosome attachment to the nuclear envelope (1)
Aspect: biological process
Evidence codes: IBA biological aspect of ancestor

Genes annotated directly (2):
- ndel1b (nudE neurodevelopment protein 1-like 1b): involved in, IBA
- ndel1a (nudE neurodevelopment protein 1-like 1a): involved in, IBA

Further genes annotated to more specific terms (26):
- abraxas1 (abraxas 1, BRCA1 A complex subunit)
- abraxas2 (abraxas 2, BRISC complex subunit)
- aurkb (aurora kinase B)
- cdca8 (cell division cycle associated 8)
- cenpe (centromere protein E)
- cenpf (centromere protein F)
- cep57l1 (centrosomal protein 57, like 1)
- knl1 (kinetochore scaffold 1)
- mlh1 (mutL homolog 1, colon cancer, nonpolyposis type 2 (E. coli))
- ndc80 (NDC80 kinetochore complex component)
- nuf2 (UF2 component of NDC80 kinetochore complex)
- nup98 (nucleoporin 98 and 96 precursor)
- sack1d (scaffolding CK1 anchoring protein D)
- seh1l (SEH1-like (S. cerevisiae))
- si:ch211-161h7.4 (si:ch211-161h7.4)
- si:dkeyp-115e12.6 (si:dkeyp-115e12.6)
- ska1 (spindle and kinetochore associated complex subunit 1)
- ska2 (spindle and kinetochore associated complex subunit 2)
- ska3 (spindle and kinetochore associated complex subunit 3)
- smc1b (structural maintenance of chromosomes 1B)
- spdl1 (spindle apparatus coiled-coil protein 1)
- spice1 (spindle and centriole associated protein 1)
- terb2 (telomere repeat binding bouquet formation protein 2)
- tex14 (testis expressed 14, intercellular bridge forming factor)
- znf207a (zinc finger protein 207, a)
- znf207b (zinc finger protein 207, b)
